# SMAD9 (SMAD family member 9)

Organism: Homo sapiens
Source: TransmiR v3, ChIP-seq

Level 1: binding at a predicted promoter (5):
- hsa-mir-12136
- hsa-mir-4485
- hsa-mir-4793
- hsa-mir-626
- hsa-mir-7-3
